GO term: establishment of spindle localization
Species: Macaca mulatta
Database: Gene Ontology annotations
Description: The directed movement of the spindle to a specific location in the cell.
Identifier: GO:0051293
Synonyms: establishment of spindle localisation; spindle positioning
Parent terms: is a microtubule cytoskeleton organization; is a establishment of localization in cell; is a spindle localization; is a establishment of organelle localization
Child terms with annotated genes: establishment of mitotic spindle localization (30); establishment of spindle orientation (32); establishment of meiotic spindle localization (6)
Aspect: biological process
Evidence codes: IEA electronic annotation

Genes annotated directly (2):
- DYNC1H1 (dynein cytoplasmic 1 heavy chain 1): involved in, IEA
- ZBED3 (zinc finger BED-type containing 3): involved in, IEA

Further genes annotated to more specific terms (38):
- ANKFN1 (ankyrin repeat and fibronectin type III domain containing 1)
- ARHGEF2 (Rho/Rac guanine nucleotide exchange factor 2)
- CCDC66 (coiled-coil domain containing 66)
- CDK5RAP2 (CDK5 regulatory subunit associated protein 2)
- CENPA (centromere protein A)
- CLASP1 (cytoplasmic linker associated protein 1)
- CLASP2 (cytoplasmic linker associated protein 2)
- DCTN1 (dynactin subunit 1)
- ENKD1 (enkurin domain containing 1)
- GJA1 (gap junction protein alpha 1)
- GPSM1 (G protein signaling modulator 1)
- GPSM2 (G protein signaling modulator 2)
- HDAC3 (histone deacetylase 3)
- HTT (huntingtin)
- ITGB1 (integrin subunit beta 1)
- KAT5 (lysine acetyltransferase 5)
- KPNB1 (karyopherin subunit beta 1)
- LLGL1 (LLGL scribble cell polarity complex component 1)
- LLGL2 (LLGL scribble cell polarity complex component 2)
- MAPRE1 (microtubule associated protein RP/EB family member 1)
- MISP (mitotic spindle positioning)
- MOS (MOS proto-oncogene, serine/threonine kinase)
- NDC80 (NDC80 kinetochore complex component)
- NDE1 (nudE neurodevelopment protein 1)
- NDEL1 (nudE neurodevelopment protein 1 like 1)
- NSFL1C (NSFL1 cofactor)
- NUMA1 (nuclear mitotic apparatus protein 1)
- NUSAP1 (nucleolar and spindle associated protein 1)
- PAFAH1B1 (platelet activating factor acetylhydrolase 1b regulatory subunit 1)
- PKHD1 (PKHD1 ciliary IPT domain containing fibrocystin/polyductin)
- SKA1 (spindle and kinetochore associated complex subunit 1)
- SKA2 (spindle and kinetochore associated complex subunit 2)
- SKA3 (spindle and kinetochore associated complex subunit 3)
- SPDL1 (spindle apparatus coiled-coil protein 1)
- SPIRE1 (spire type actin nucleation factor 1)
- SPIRE2 (spire type actin nucleation factor 2)
- UBXN2B (UBX domain protein 2B)
- ZW10 (zw10 kinetochore protein)
